# SMAD protein signal transduction

Organism: Sus scrofa
Source: Gene Ontology annotations
Aspect: biological process
Evidence codes: IBA biological aspect of ancestor; IEA electronic annotation

An intracellular signaling cassette that starts with the activation of a SMAD protein, leading to the formation of a complex with co-SMADs, which translocates to the nucleus and regulates transcription of specific target genes.

Genes annotated directly (6):
- SMAD9 (SMAD family member 9): involved in, IBA
- SMAD4 (SMAD family member 4): involved in, IBA; IEA
- SMAD7 (SMAD family member 7): involved in, IBA; IEA
- SMAD5 (SMAD family member 5): involved in, IBA; IEA
- SMAD6 (SMAD family member 6): involved in, IBA
- SMAD3 (SMAD family member 3): involved in, IBA

Genes annotated directly: involved in, IEA (6):
- CITED1 (Cbp/p300 interacting transactivator with Glu/Asp rich carboxy-terminal domain 1)
- HIPK2 (homeodomain interacting protein kinase 2)
- JUN (Jun proto-oncogene, AP-1 transcription factor subunit)
- SMAD2 (SMAD family member 2)
- WWTR1 (WW domain containing transcription regulator 1)
- ZMIZ1 (zinc finger MIZ-type containing 1)

Identifier: GO:0060395
Parent terms: is a intracellular signaling cassette; part of cell surface receptor protein serine/threonine kinase signaling pathway
